microRNA set: GALNT16
Species: Homo sapiens
Database: miEAA, miRTarBase mature

microRNAs (2):
hsa-miR-140-5p, hsa-miR-335-5p
